Organism: Mus musculus
Source: miEAA, GO Annotations indirect mature

microRNAs (9):
mmu-miR-324-3p mmu-miR-9-5p mmu-miR-340-5p mmu-miR-301b-3p mmu-miR-17-5p mmu-miR-7b-5p mmu-miR-15a-5p mmu-miR-297a-5p mmu-miR-136-5p

microRNA set: epidermal growth factor receptor ligand maturation (GO:0038004)
